# daltons lymphoma cell

Organism: Homo sapiens
Source: Harmonizome dataset TISSUES Curated Tissue Protein Expression Evidence Scores
Set type: tissue
Association: protein-tissue associations by integrating evidence from manual literature curation
Measurement: association by literature curation

Spontaneous T cell lymphoma. (BRENDA Tissue and Enzyme Source Ontology, BTO_0004416)

Genes (18):
- SOCS2 (suppressor of cytokine signaling 2)
- GLRX3 (glutaredoxin 3)
- SEPSECS (Sep (O-phosphoserine) tRNA:Sec (selenocysteine) tRNA synthase)
- ILF3 (interleukin enhancer binding factor 3)
- SOCS1 (suppressor of cytokine signaling 1)
- WASF2 (WASP family member 2)
- GIMAP4 (GTPase, IMAP family member 4)
- CCNT1 (cyclin T1)
- SOCS3 (suppressor of cytokine signaling 3)
- TCF7 (transcription factor 7)
- PCSK7 (proprotein convertase subtilisin/kexin type 7)
- JAKMIP2 (janus kinase and microtubule interacting protein 2)
- AKAP8L (A-kinase anchoring protein 8 like)
- NPM1 (nucleophosmin 1)
- LRR1 (leucine rich repeat protein 1)
- TAOK3 (TAO kinase 3)
- ZNF593 (zinc finger protein 593)
- APOBEC3G (apolipoprotein B mRNA editing enzyme catalytic subunit 3G)
